# Srf (serum response factor) (part 2 of 5)

Organism: Mus musculus
Source: UniBind robust binding sites
Method: ChIP-seq peaks with a well-placed motif match, within 1000 bases of a transcription start site; from most of the collection's experiments

Genes with a site, most supported first, continued:
Mthfd2l, G3bp2, Scarb2, Gm42601, Mlec, Rasal1, Snrnp35, Sbds, Upk3bl, Lamtor4, Gm42815, Gm43398, Ubl3, Col1a2, Gm43921, C1galt1, Cav1, 1700012C14Rik, Trbv10, Zyx, Tas2r126, Gm44253, Gm7932, Gm24230, Rnf103,
Tex261, Timcc, Wnt7a, ENSMUSG00000108804, ENSMUSG00000097462, Rpl32, Snora7a, ENSMUSG00000108096, Grcc10, ENSMUSG00000106843, Gm44247, Gm44448, Borcs5, Cdkn1b, Etfrf1, Dnai7, Gm17216, Sinhcaf, Ndufa3, Oscar, Rdh13, Gm44983, ENSMUSG00000110243, Meis3, Rsph6a,
Rabac1, Akt2, Dll3, Zfp36, Gm44710, Zfp566, ENSMUSG00000108737, A230077H06Rik, Rps11, Spty2d1, Gm32031, Mtmr10, Gm45212, Ramac, ENSMUSG00000108861, Gm25345, Slco2b1, Or52i2, Or52n4, Dnhd1, Abca14, Zfp747, Phrf1, Tnnt3, Tpcn2,
Mrgprf, Efnb2, ENSMUSG00000040467, ENSMUSG00000031510, Dctn6, Lrp2bp, Gm15356, Gm32568, Npy1r, Gm22018, Tssk6, Gm25906, Homer3, Fkbp8, Jund, Gm45286, Prkaca, Rfx1, C330011M18Rik, Adcy7, Gm45497, Usb1, Zfp319, Csnk2a2, Nae1,
Ca7, Ctcf, Agrp, Gm5914, Gm22193, Ddx19a, Gm24793, Tmem170, Hsbp1, Atp2c2, Galns, Cbfa2t3, Sipa1l2, Gucy1a2, Sesn3, ENSMUSG00000059658, Swsap1, Cnn1, Phldb1, Zpr1, Cyp1a1, Csnk1g1, Ppib, Dapk2, Rora,
ENSMUSG00000091147, Ibtk, ENSMUSG00000103715, Dop1a, Gm10634, Mthfsl, Cpne4, Sema3f, Map4, Azi2, Xylb, Gm17157, Usp27x, Gm14379, ENSMUSG00000098271, Gm8501, Idh3g, Ssr4, Gm14807, Dlg3, Xist, Chmp1b2, Tent5d, Tceal8, Ribc1,
Smc1a, ENSMUSG00000102706, Wdr12, Carf, Eef1b2, Ndufs1, ENSMUSG00000098850, Cnot9, Usp37, Gm16038, Bok, Ralb, Platr1, Ddx59, Lamc1, Tomm40l, Gm26104, Ccdc121rt1, Srp9, Sertad4, Gm15867, Ccdc28a, ENSMUSG00000096977, Cdk19, Cd164,
Prep, ENSMUSG00000071280, Hk1, 1700113B09Rik, Gstt2, Cdc34, Arid3a, Mob3a, Izumo4, Gm48461, Gm48463, Gm48464, Plxnc1, Btg1, Poc1b, ENSMUSG00000112082, Gm34983, Ppp1r12a, Gm17849, Bbs10, Cct2, Msrb3, ENSMUSG00000086522, Inhbe, Gm16229,
Pym1, ENSMUSG00000112195, Patz1, ENSMUSG00000092626, B3gnt2, Commd1, Commd1b, Fancl, Tbc1d9b, Gm26542, Anxa6, Atox1, Flii, Gm23341, Adprm, Sco1, Mir6923, Ccdc42, Bacc1, Alox12, Alox12e, Med11, Mir22hg, Myo18a, Pipox,
Cdk5r1, Ap2b1, Myo19, Pigw, Itga3, Nxph3, Atp5mc1, ENSMUSG00000081249, Scrn2, Arhgap23, Nkiras2, Atxn7l3, Kansl1, Ddx5, Sphk1, Cbx4, Fn3krp, Gm4804, Sox11, Gm33308, Foxa1, Ttc6, Gm4806, Gm19176, Gm48847,
Gm46355, Wdr89, ENSMUSG00000112096, Tmem229b, Zfyve26, Gm47767, Atxn3, Btbd6, ENSMUSG00000094533, Macc1, Gm48445, Gm48455, Mplkip, Sugct, Gm48706, Gm47732, Gm35160, Dtnbp1, Gm48325, Gm36346, Spin1, Gadd45g, Rab24, Lman2, Spock1,
Dapk1, Ptch1, Zfp72, Arhgef28, Slc30a5, ENSMUSG00000093334, Pde4d, Dnase1l3, ENSMUSG00000084942, Kat6b, Gm18760, ENSMUSG00000115275, ENSMUSG00000081840, Gm49204, Trav10n, Dad1, Prmt5, Zmym2, Sacs, Nuggc, ENSMUSG00000115774, Pcca, Spef2, Zfat, Khdrbs3,
Sack1h, Syngr1, Kansl2, Prpf40b, Hoxc10, Mir615, ENSMUSG00000093251, Emp2, Ccdc116, Ydjc, Arvcf, Dvl3, Gm16618, Rfc4, ENSMUSG00000116733, Nr1i2, Lsamp, Nectin3, Rpl24, Gm28037, Gm26019, Robo1, ENSMUSG00000088249, Rpl31-ps4, Bace2,
ENSMUSG00000116929, Agpat4, Pdcd2, Gm53023, Pkd1, Msrb1, Mapk8ip3, Grm4, Brpf3, Gm49864, Ndufv3, Rab11b, ENSMUSG00000090952, AA388235, Cyp21a1, 1110038B12Rik, Ddx39b, Gm22589, Ptchd4, Gnmt, Dazl, Plcl2, Ticam1, Gtf2f1, ENSMUSG00000109739,
Emilin2, Ston1, ENSMUSG00000063087, Gm18763, Nol4, Galnt1, Mir187, Hars1, Hars2, Gramd2b, Pcyox1l, Psmg2, Myo5b, ENSMUSG00000088143, Gm31265, ENSMUSG00000117959, Capn1, Ehd1, Gm14963, Sdhaf2, Cpsf7, Gna14, Smarca2, Ermp1, Cpeb3,
Mir5114, ENSMUSG00000117790, Nmt2, Arl5b, Nsun6, Bmyc, Snora17, Lrrc8a, ENSMUSG00000100747, Abl1, ENSMUSG00000082931, Olfml2a, Acvr1c, Upp2, ENSMUSG00000085439, Ube2e3, ENSMUSG00000080752, Fam98b, Gm36979, ENSMUSG00000105465, Tmem127, Mcm8, Trmt6, Ralgapa2, Pygb,
Defb21, Bcl2l1, Gm14215, Ggt7, Gdf5, Kcnk15, Ctsa, Neurl2, ENSMUSG00000083661, Cebpb, Rtf2, LOC118568483, Zmat3, Ttc14, 1700017G19Rik, Intu, Abhd18, ENSMUSG00000102510, Exosc8, Alg5, Gm43548, Tm4sf1, Gm9701, Rarres1, Pdgfc,
Asic5, ENSMUSG00000102595, Sh3d19, Cct3, Tsacc, ENSMUSG00000106640, Atp1a1, Tspan2, Tspan2os, Gm35507, Abcd3, Gm9361, ENSMUSG00000104960, Sec24b, Gm43522, ENSMUSG00000097031, ENSMUSG00000104710, Gbp2, Syde2, Lpar3, Rpf1, Nkain3, Tstd3, Pigo, Rusc2,
Or13c7b, ENSMUSG00000102880, Tal2, Tle1, Lurap1l, Gm25899, ENSMUSG00000073809, Gm13286, ENSMUSG00000086074, ENSMUSG00000094498, Gm13284, Pabpc4, 2610028E06Rik, ENSMUSG00000078531, Pdik1l, Htr6, ENSMUSG00000110296, Ubr4, Ciroz, Tnfrsf9, Slc35e2, Acap3, 9430015G10Rik, Gm43660, Ctbp1,
Afap1, Gm43290, ENSMUSG00000106768, Guf1, ENSMUSG00000107291, ENSMUSG00000052154, Snora26, Dancr, Gm43416, Igfbp7, ENSMUSG00000107232, Gm42619, Hsd17b11, ENSMUSG00000086047, Taok3, Rfc5, ENSMUSG00000086075, ENSMUSG00000095477, ENSMUSG00000086847, Gm43068, Kmt5a, Dhx37, Gm43752, Nupr2, Rcc1l,
B230377A18Rik, Hspb1, 4933404O12Rik, Mblac1, Usp42, Gimap5, ENSMUSG00000102373, ENSMUSG00000081872, Serbp1, ENSMUSG00000096560, Pcgf1, ENSMUSG00000079511, Ccdc142, Actg2, Alms1, C87436, H1f10, ENSMUSG00000106591, Plxna1, Vmn1r40, Pdzrn3, Setmar, Ptms, ENSMUSG00000055818, Atf7ip,
Gm44140, Eps8, C2cd5, Stk38l, Gm44270, Gm44085, Gm45133, ENSMUSG00000109724, ENSMUSG00000065893, ENSMUSG00000063623, Mir9769, Pdcd2l, Gm44573, Pih1d1, Aldh16a1, Snrnp70, Kcnj11, Gm10610, Picalm, 2310010J17Rik, Gm26981, Uvrag, Gm45185, Hs3st2, Ears2,
Ppp4c, Mylpf, Tbc1d10b, Itgal, Zfp764, Srcap, Fus, Gm16201, Dusp8, Mcoln1, Ing1, Adam5, Purg, Ppp2cb, Ppp1r3b, Gm45469, Prag1, Gm45518, Ints10, ENSMUSG00000110438, Mmaa, ENSMUSG00000097174, Tecr, Cbln1, Gm2694,
Cyld, Gm45774, Tmem208, Fbxl9, Marveld3, Tmem231, Atmin, Pgbd5, Itgb1, Fbxl12, Ubl5, Sorl1, C1qtnf5, Poglut3, Neo1, Pkm, Uaca, Trip4, Fbxl22, Gm37105, Nedd4, Fbxo9, Cep162, Tfdp2, Spsb4,
Rbm15b, Dalrd3, Dlec1, Acvr2b, Exog, 4930516B21Rik, Csrnp1, ENSMUSG00000111639, Limd1, Mir2137, Klhl15, Yipf6, Gdpd2, Ftx, ENSMUSG00000099126, 5530601H04Rik, Atrx, ENSMUSG00000102207, Armcx5, Rtl9, Acot9, ENSMUSG00000086695, Rb1cc1, ENSMUSG00000090031, Cops5,
Cspp1, Gm38173, Bag2, Cnnm4, Eif5b, Txndc9, Gm29664, Wdr75, Myo1b, Boll, ENSMUSG00000102140, Mreg, Pnkd, Tuba4a, Slc4a3, Gm15372, Gm15369, Trpm8, Hdlbp, Septin2, Sept2, Tnfrsf11a, Slc60a1, Rabif, Tpr,
Odr4, Hmcn1, Tor1aip1, Cryzl2, Gm37839, Utrn, Hint3, Fam229b, ENSMUSG00000038491, Bend3, Dcbld1, Ccdc138, Mcu, Vsir, Fam241b, Stox1, Ipmk, Bsg, Dazap1, Tcf3, Tmpo, Tmcc3, ENSMUSG00000088553, Gm33677, Spryd4,
Ankrd52, Smarcc2, Mir8105, Osbp2, Mrps24, Phykpl, Gm12213, Gm12246, Trim17, H2ac25, H2bc26, ENSMUSG00000106175, Usp22, Snord49b, Snord49a, 2410006H16Rik, Ccdc42os, Pfas, Spns2, Dhrs13, Dhrs13os, Eral1, Rnft1, Nme2, Nme1,
Nme1-nme2, Msl1, Gm12359, Casc3, Rara, ENSMUSG00000077285, Gm12348, Fzd2, Kif18b, Bptf, Gm11691, Btbd17, Nherf1, Sphkos, Rhbdf2, Mxra7, Gm11731, Mir1932, Wdr45b, Ncoa1, Atad2b, Gdf7, Kcnf1, Id2, Mir1892,
Prps1l3, Gemin2, Dcaf4, Sptlc2, Gm47346, Foxn3, Golga5, Ddx24, ENSMUSG00000112971, Zfyve21, Xrcc3, Clba1, Brf1, 9230104M06Rik, Crip1, Ighv5-2, ENSMUSG00000053499, ENSMUSG00000114665, Gcnt2, Elovl2, Gfod1, Mir6944, B230219D22Rik, Fastkd3, Mtrr,
Fam81b, ENSMUSG00000114554, Aggf1, Foxd1, Gm25631, Mir1904, ENSMUSG00000114656, Hcn1, Gm48857, Ndst2, ENSMUSG00000090381, Appl1, Phf7, Bap1, Dph3, Oxnad1, ENSMUSG00000114196, ENSMUSG00000114544, Mapk1ip1l, ENSMUSG00000114977, Trav5-2, Trav3-3, Gm24118, 2410022M11Rik, Rnaseh2b,
Itm2b, Dock9, Prkaa1, ENSMUSG00000115607, Laptm4b, Rnf19a, Oxr1, Tmem65, Rnf139, Gm49356, ENSMUSG00000097493, Gm20405, Puf60, Sharpin, Maf1, ENSMUSG00000116413, Xpnpep3, St13, ENSMUSG00000080527, Arid2, Pced1b, Lmbr1l, Mir6960, Zfp740, Atp5mc2,
Mir688, Naa60, Gm20695, Ercc4, ENSMUSG00000098043, Fyttd1, Fstl1, Qtrt2, Hspa13, Mir6367, Itsn1, Cryzl1, ENSMUSG00000116822, Zfp229, Amdhd2, Hagh, Fahd1, Jpt2, Ift140, Atp6v0e, Uqcc2, Hnrnpm, Abhd16a, Ly6g5b, Ppp1r18,
ENSMUSG00000098716, Mrps18b, Ppp1r10, Gabbr1, Crisp2, Tmem151b, Gtpbp2, Taf8, Lrfn2, Mocs1, Satb1, Sgo1, Gm49887, Washc1, Myom1, Yipf4, Zfp36l2, Dync2li1, Gm49969, Pigf, Cript, Fzd8, Greb1l, Mapre2, Fam53c,
Gm50399, Gm38225, Pcdha4b, Pcdha4, Pcdha9, Pcdhb21, Nr3c1, Lox, Dym, Zbtb7c, Cbln2, ENSMUSG00000097233, ENSMUSG00000118263, Ccdc85b, Ehbp1l1, ENSMUSG00000087830, Syt7, Tmem109, Prune2, Cemip2, Acta2, ENSMUSG00000098742, Lgi1, Sema4g, Gsto1,
Afap1l2, Camk1d, C1ql3, Hacd1, ENSMUSG00000085766, Ralgds, Urm1, Asb6, Ass1, Gm13427, Rpl35, Rbms1, Ifih1, Erich2, Erich2os, Dcaf17, Mettl8, Slc43a1, Cnot12, Ext2, Ttc17, 2810002D19Rik, Rhov, Snord3b-ps2, Adissp,
Crls1, Gm14104, Tasp1, Gins1, Cdk5rap1, Cnbd2, Scand1, Gm14169, Jph2, Cdh22, Ddx27, Kcnb1, 1110018N20Rik, Mc3r, Ogfr, Gmeb2, Mfsd8, Gm2011, Prss48, Smg5, Ash1l, Dap3, Hcn3, Gm15417, Pbxip1,
Gm37913, Them4, Pogz, ENSMUSG00000085956, ENSMUSG00000106227, Gm12488, ENSMUSG00000106371, Tafa3, Cttnbp2nl, Atp5pb, Mir669n, Snx7, Gclm, Synpo2, ENSMUSG00000092701, Wls, Tmem64, Cpne3, Clta, Trmo, Zfp189, Mrpl50, Cdc26, ENSMUSG00000086139, Gm13277,
Gm13275, 4930407G08Rik, Echdc2, Exo5, Hpca, Slc9a1, Mir5122, Arid1a, Mir7019, Park7, Camta1, Ski, Mrpl20, Pusl1, Plekhn1, Pex1, Rbm48, Gatad1, Gbx1, ENSMUSG00000088150, D5Ertd579e, Mrfap1, Gm43020, ENSMUSG00000029089, ENSMUSG00000083435,
N4bp2, ENSMUSG00000106978, Nipal1, Fryl, Gm42803, Btc, ENSMUSG00000045238, Gm43855, Ep400, Gm15559, Mapkapk5, Rnf34, Ubc, Gm10382, Auts2, Gm42884, Wbscr25, Tbl2, Rhbdd2, Por, Dtx2, Cux1, Vgf, Trip6, Slc12a9,
Zfp68, Pdgfa, Zfand2a, Psmg3, Sdk1, Rnf216, Fam220a, Smim10l3, Slc7a1, Sgce, Peg10, Mios, Tspan12, Gm30270, Gm22267, Gcc1, Snd1, Klhdc10, Gimap8, Skap2, Gm44077, Gm16499, ENSMUSG00000094527, Rnf181, Vamp8,
Mat2a, M1ap, Gm45828, ENSMUSG00000045095, ENSMUSG00000088699, Gm43067, Jagn1, Tsen2, ENSMUSG00000099869, Cdca3, Usp5, ENSMUSG00000102771, Ferry3, Zfp628, Zfp78, Zim1, Gm8209, Zfp93, Dmac2, B9d2, Supt5, Fam98c, ENSMUSG00000099098, Wdr87, Zfp619,
ENSMUSG00000109198, Gm15545, Dbp, ENSMUSG00000110060, Klf13, Lrrc32, Gdpd5, Pgap2, Trim30a, Trim30d, Ppfibp2, Tmem41b, Adm, Rnf141, Ctr9, Usp47, Atxn2l, Zfp553, Prr14, Fam53b, Bet1l, Ric8a, Gm45785, Hras, Lrrc56,
Pidd1, Tspan4, Mob2, ENSMUSG00000109958, Xab2, Pet100, Map2k7, Gm49320, Gm2734, Adam32, Hgsnat, Zfp703, Rnf122, ENSMUSG00000083588, Nrg1, Rwdd4a, Trappc11, Galnt7, ENSMUSG00000110289, Gm45483, G430095P16Rik, Calr, ENSMUSG00000087685, Mast1, Crnde,
Nup93, Cpne2, Matcap1, ENSMUSG00000110611, Tango6, Has3, Rpl10-ps2, Nfat5, Phlpp2, Gm17344, Calb2, Mon1b, Maf, Osgin1, Ccsap, Zfp1006, Gm20416, Smco4, Zfp426, Plppr2, ENSMUSG00000105072, Kmt2a, ENSMUSG00000110773, Gm48135, 2310030G06Rik,
Pml, Coro2b, Snapc5, Parp16, ENSMUSG00000109032, Lrrc1, ENSMUSG00000099094, Slc17a5, Tpbg, Tmed3, Prss50, Gm47875, ENSMUSG00000111532, Glb1, Tmppe, Eif1b, D830035M03Rik, Abhd5, Tfe3, Fundc1, Uba1, Htatsf1, Fate1, Flna, Las1l,
Arhgap6, Gm38380, Rdh10, Stau2, Tmem70, Lmbrd1, ENSMUSG00000077939, Tmem131, Cavin2, Inpp1, Spats2l, Orc2, Gm15834, Dnpep, Cops7b, Gm15374, Gm36970, 9430060I03Rik, ENSMUSG00000100247, Cfap221, Insig2, Gm37174, Ccnt2, 2900009J06Rik, Rab3gap1,
Zranb3, R3hdm1, Avpr1b, Dstyk, Pik3c2b, Lmod1, Ipo9, Soat1, Cop1, Atf6, G0s2, Sgk1, Gm36908, Gm24286, Gm26564, Mettl24, Gm47473, 4933404K13Rik, Popdc1, Rps19-ps10, Lims1, Ccar1, Rhobtb1, Gnaz, Pofut2,
Gm10941, Mbd3, Uqcr11, Abhd17a, Sppl2b, Celf5, Ckap4, ENSMUSG00000112479, ENSMUSG00000112115, 1810014B01Rik, Anks1b, Gm47725, Phlda1, ENSMUSG00000093404, Gm49751, Gm50454, Slc16a7, Zbtb39, ENSMUSG00000088393, Zc3h10, Gm11960, Mtmr3, Sertad2, Cct4, Ubtd2,
Wwc1, Mgat1, Maml1, Slc22a5, Zfp672, ENSMUSG00000084145, Flcn, ENSMUSG00000087249, 4930412M03Rik, Epn2, ENSMUSG00000077457, Eif4a1, Slc25a11, Rnf167, Rpain, Gm22927, Slc13a5, Rpa1, Smyd4, Inpp5k, Crk, Cpd, Nek8, Pigs, Gm11196,
Rhbdl3, ENSMUSG00000064856, Dusp14, ENSMUSG00000069785, Rnf43, Gm22762, Utp18, Mbtd1, P3h4, Acly, Cnp, Psme3, Tmem101, Crhr1, Smurf2, Grin2c, Nup85, Jmjd6, Mettl23, 0610009L18Rik, Actg1, Nploc4, Arhgdia, ENSMUSG00000102881, ENSMUSG00000053613,
Rac3, Qtgal, Nampt, Gm33680, Hectd1, Cfl2, ENSMUSG00000113209, Gm49384, Ppm1a, Rhoj, Fntb, Numb, Abcd4, ENSMUSG00000091942, Eml1, Mir3071, Mir136, Cdca4, Crip2, ENSMUSG00000094164, Ighv11-2, Gm48838, Gm47450, Sfrp4, Elmo1,
Zkscan3, Zfp184, Gm11280, H3c6, Mylk4, Nqo2, Gm48626, Eef1e1, Smim13, Gm22960, 4930518P08Rik, Diras2, Zfp346, Ubqln1, Isca1, ENSMUSG00000089875, Gm47602, Ercc6l2, Zfp458, Tppp, Gm15912, Mctp1, Cmya5, Arsb, Gm47210,
Gcnt4, Gm29502, Trappc13, Trim23, Shld3, ENSMUSG00000042590, Tcstv6a, Gm48163, Thrb, Gm47907, Mir3075, Gm49791, Ncoa4, Tspan14, Gm15222, Trav6-7-dv9, Trav17, Slc7a7, Mrpl52, Dcaf11, ENSMUSG00000053588, Gm22498, Fam124a, Fbxo16, Mir6950,
Tpt1, Gm4285, Wbp4, Elf1, Klf5, Gm23437, Gm22379, Ndufb9, Tatdn1, Ccn4, Gm49490, Rpl3, Atf4, Ep300, Csdc2, Smdt1, Tubgcp6, Amigo2, Troap, Gm34284, Smagp, Eif4b, Gpr84, Adcy9, Hapstr1,
Sdf2l1, Rtn4r, Vps8, Gm9968, Spice1, Gcsam, Nxpe3, Mir99ahg, Vps26c, Prkn, Dact2, Gm34510, Gm49720, Smim29, ENSMUSG00000116884, Gm50238, Gm49861, ENSMUSG00000095947, Mapk14, Gm16195, Gm26885, Gm50103, Sik1, Zfp811, Gm26693,
Zfp563, Cyp21a2-ps, Snord52, Gm20442, ENSMUSG00000087443, Runx2, Aars2, Slc22a7, Pex39, Foxp4, Nfya, Oard1, ENSMUSG00000103753, Gm5094, Micos13, Ptprm, Gm1976, Rnf125, Apc, ENSMUSG00000100320, Pcdhb10, Pcdhb11, Pcdhb19, Mir1258, Marchf3,
Dctn4, Csnk1a1, Txnl1, 9030625G05Rik, Smad7, Nfatc1, Atp9b, Kmt5b, Cd248, Ppp2r5b, Zfp91, Lpxn, Gm44505, Jak2, Hectd2, Pik3ap1, Marveld1, Slf2, Gm22271, Taf3, ENSMUSG00000103570, Gm37811, Bmi1, Anapc2, Ssna1,
Cacfd1, Col5a1, Olfm1, Ntng2, 6530402F18Rik, Dync2i2, Spout1, Sh3glb2, Fubp3, Tor2a, Dab2ip, Golga1, Stam2, Wdsub1, Gm13807, Hsd17b12, ENSMUSG00000085417, Gm13885, ENSMUSG00000082066, Emc7, Gm13966, Inafm2, Ino80, Mapkbp1, Zfp106,
Slc30a4, Usp50, Itpa, Cenpb, Snrpb2, Sstr4, Nxt1, Zfp120, Srxn1, Mapre1, Actl10, Gm14173, ENSMUSG00000076230, Ctnnbl1, Ccn5, Dbndd2, Sycp2, Dido1, Tnik, Atp11b, 6430590A07Rik, 4930577N17Rik, ENSMUSG00000069011, Rnf13, Gm26771,
Slc50a1, ENSMUSG00000086389, Il6ra, Gm42809, Ltap1, Ubap2l, Prune1, ENSMUSG00000106383, Txnip, Sec22b, Gm15999, Gm12440, Gm43244, Arln, 4933405D12Rik, Gm18330, Trmt10a, Mttp, Kyat3, Gm43445, Lmo4, Ccn1, ENSMUSG00000097183, Prkacb, Pigk,
Otud6b, Rmdn1, Mdn1, ENSMUSG00000081592, Akirin2, Ndufb6, Gm12391, ENSMUSG00000081053, Gm25653, Gm11268, ENSMUSG00000085835, Scp2, Osbpl9, Elavl4, Cmpk1, Gm24045, Ccdc163, Mmachc, Mutyh, Toe1, B4galt2, Gm12841, Foxj3, Akirin1, Inpp5b,
Zmym6, Snhg12, Gpr3, Clic4, ENSMUSG00000059291, C1qa, Zbtb40, ENSMUSG00000101493, Iffo2, Gm13055, Dnajc16, Mthfr, Lzic, Nmnat1, A430005L14Rik, Cfap74, Mmp23, Fndc10, Vwa1, Mterf1b, Gm24666, Emilin1, Nrbp1, Gm9970, Maea,
Evc2, Pcdh7, Tmem33, Gm40314, Cxcl2, Ccng2, Anxa3, ENSMUSG00000089809, Vamp9, Mir5619, Gm43545, Zfp326, Chfr, Ankle2, ENSMUSG00000104970, Clip1, Gm43797, Zcchc8, Atp6v0a2, Aacs, Ran, Vkorc1l1, Clip2, Tmem270, Micall2,
Mad1l1, Gna12, Foxk1, Tnrc18, ENSMUSG00000105542, Lnx2, Polr1d, Slc46a3, ENSMUSG00000106733, Gm43129, Bet1, Pon2, ENSMUSG00000043340, Gm42547, Zfp800, Impdh1, Gm23010, Agk, Ssbp1, Trbv12-2, Ephb6, Fam131b, Or2f2, Pdia4, Zfp783,
Zfp467, Malsu1, Gm29430, ENSMUSG00000108496, Tmem150a, Ggcx, Particl, Tgoln1, 2310069B03Rik, Dok1, Aup1, Htra2, Rab43, Gm43937, Iqsec1, Tmem43, Rbsn, Slc25a26, Gm44107, Tamm41, Mir706, Wnk1, Bcl2l13, Ing4, Gm44597,
Smim10l1, Sbk2, Zfp128, Opa3, Vasp, ENSMUSG00000108854, Mark4, Nkpd1, Apoe, Gm44658, Zfp61, Gm44972, Cic, 4732471J01Rik, Lipe, Bckdha, Exosc5, ENSMUSG00000108692, Snrpa, Actmap, Gm15570, Timm50, Hspb6, Akt1s1, Tbc1d17,
Mir707, Cpt1c, Rras, Snord32a, ENSMUSG00000065628, Snord34, Mir5121, Apba2, Arrdc4, ENSMUSG00000069196, Det1, ENSMUSG00000108791, Zfp710, Gm44899, Alg8, Rsf1, Aamdc, ENSMUSG00000109002, P4ha3, ENSMUSG00000052749, Zfp143, ENSMUSG00000073867, Galnt18, Calca, Gm45155,
Lyrm1, Dcun1d3, Abca15, Ubfd1, Nupr1, Mir3103, Tacc2, Chst15, Abraxas2, Ebf3, Igf2, Gm14376, Erich1, ENSMUSG00000074461, Gm24469, Lsm1, Bag4, Adrb3, Snord13, Gm35021, Vps37a, Cnot7, Stox2, Sh3rf1, Nr2f6,
B3gnt3, Slc35e1, Gm45449, Syce2, ENSMUSG00000003812, 4921524J17Rik, 1700051O22Rik, Gm6658, Gm45764, ENSMUSG00000110661, Cklf, Tradd, Fbxl8, Carmil2, St3gal2, Glg1, Rfwd3, Zc3h18, Spata2l, ENSMUSG00000097637, Tcf25, Acta1, 2310022B05Rik, Arv1, Ttc13,
Pdgfd, Kri1, Dpy19l1, Gm47772, Septin7, Slc37a2, Gm48081, Rnf26, Gm26737, Gm49380, H2ax, Gm48853, Arcn1, Sdhd, Timm8b, Commd4, Rpp25, Cox5a, Gm49334, Gm27158, Mei4, Plscr2, Mapkapk3, Arih2, Cdc25a,
Cnot10, Plcd1, Gm35501, Gm6787, Wdr13, Ftsj1, Lancl3, Med14, Gm14634, 6030498E09Rik, ENSMUSG00000081375, Dmd, Pgk1, Zmat1, Huwe1, Gm37225, Snhg6, Gm18776, ENSMUSG00000091937, Nck2, Col3a1, ENSMUSG00000105211, Nab1, Casp8, Gm25502,
Fzd7, Fzd5, Pth2r, ENSMUSG00000093843, Prkag3, A630095N17Rik, Speg, Epha4, Gm28386, Gm24160, Trip12, Fbxo36, Slc16a14, Pde6d, Gigyf2, Atg16l1, Macir, Gm7967, Tfcp2l1, Inhbb, Yod1, Lemd1, Ppp1r15b, Gm26616, ENSMUSG00000102474,
Axdnd1, Snord47, Gm25789, Suco, Mettl18, Firrm, Slc19a2, Uhmk1, 4930500M09Rik, Dcaf8, ENSMUSG00000093132, Cox20, ENSMUSG00000086350, Sde2, Trp53bp2, ENSMUSG00000073482, Capn8, Gm34068, Dusp10, 1700056E22Rik, Gm37422, Nenf, Rgs17, Cnksr3, Hivep2,
Il20ra, Map7, H60b, ENSMUSG00000087400, Cenpw, Amd1, Pdss2, ENSMUSG00000075162, ENSMUSG00000110891, Gja1, Hsf2, 4930467K11Rik, Ddit4, ENSMUSG00000104762, Mir7215, A930033H14Rik, Ank3, Slc16a9, Adora2a, Gstt1, Mif, Pcnt, Polrmt, Dot1l, Gng7,
Sgta, ENSMUSG00000085779, Mfsd12, Ncln, Ascl4, Timp3, Actr6, Ikbip, Apaf1, Mir7688, Socs2, ENSMUSG00000096486, Ccdc59, Mettl25, Osbpl8, ENSMUSG00000112430, Ptprr, Rassf3, Gm48827, Mirlet7i, ENSMUSG00000112237, Gm47862, Ctdsp2, Arhgef25, Gm9182,
Pisd-ps1, ENSMUSG00000083015, Pes1, Rhbdd3, Purb, Ccm2, Nacad, Gm12016, Etaa1, ENSMUSG00000086468, Vrk2, ENSMUSG00000068314, Il9r, Ccnjl, Rasgef1c, Mgat4b, Canx, Hspa4, Slc22a4, Rapgef6, ENSMUSG00000065806, Sh3bp5l, Wnt9a, Ulk2, Glp2r,
Gm12306, Nlgn2, Tmem256, Txndc17, 4933427D14Rik, Gm57849, ENSMUSG00000086951, P2rx5, Mnt, Gm28180, Tlcd3a, Coro6, Flot2, ENSMUSG00000084969, Crlf3, Myo1d, Cct6b, Zfp830, ENSMUSG00000085044, ENSMUSG00000098641, ENSMUSG00000104896, Dynll2, Dgkeos, Cox11, Stxbp4,
Mycbpap, Kat7, Gm11520, Cdk12, Thra, Klhl11, Dnajc7, Kcnh4, Stat5b, Cntnap1, Ccr10, Gjc1, Arf2, Myl4, ENSMUSG00000099125, Pitpnc1, Axin2, Nat9, Slc38a12, Trim80, Sumo2, Mif4gd, Tmem94, Prcd, Tmc6,
Timp2, Mafg, Ttc32, 5730507C01Rik, 2410018L13Rik, Gm48046, Cys1, Adi1, Hbp1, Gm25438, Arl4a, Arl4aos, Immp2l, Psma6, Cdc50b, Map3k9, ENSMUSG00000113303, Pcnx1, Rgs6, Rbm25, Ptpn21, Ubr7, Gm20604, Gon7, Gm28051,
Asb2, Ppp4r4, Setd3, Mir434, Mir432, Gm26912, Mir6939, ENSMUSG00000095571, ENSMUSG00000076655, ENSMUSG00000103271, Gm47405, Wrnip1, Pxdc1, Gm15908, Gm47150, Rpp40, Tes3-ps, Nxnl2, Nfil3, B4galt7, Ntrk2, Gas1, Zfp595, Gm47470, Rhobtb3,
Gpr150, Slf1, 2210408I21Rik, Gm29318, Zfyve16, Rad17, ENSMUSG00000052293, ENSMUSG00000078941, Ercc8, Ndufaf2, Arl15, Gm3164, Gm10406, Adk, Tasor, Tkt, Nt5dc2, Sema3g, Sh3bp5, Mapk8, Glud1, Shld2, Gm48134, Cgrrf1, ENSMUSG00000061510,
Samd4, Gm49150, 4930597G03Rik, Trav10d, Trav6n-6, Trav10, Trav12-2, Trav12-3, Trav5-4, Trdv1, Traj52, Traj51, Dhrs4, Ift88, Kpna3, Esco2, 9930012K11Rik, Cog3, Dnajc15, Rgcc, Dzip1, Uggt2, Gm16835, Rap2a, Stk24,
Ghr, ENSMUSG00000098281, Rpl19-ps6, ENSMUSG00000088803, Fbxl7, Gm34150, Pabpc1, Tnfrsf11b, Ly6k, Gfus, Exosc4, Vps28, Pvalb, Pick1, Gm49486, Maff, ENSMUSG00000106626, Cbx7, Snord83b, ENSMUSG00000105167, Tob2, Ttll1, Ppara, Ppp6r2, Ncaph2,
Lmf2, 4833422M21Rik, Hdac7, Mcrs1, 1700120C14Rik, Dip2b, Csrnp2, Krt80, Slc61a1, Sp1, Map3k12, Snn, Gm25276, Parn, Gm15950, Ube2l3, Cyp2ab1, Psmd2, Senp2, Etv5, P3h2, 4632428C04Rik, Xxylt1, Slc12a8, Sema5b,
ENSMUSG00000116728, 4930453N24Rik, Gm49570, Ltn1, Gart, Runx1, Gm49725, Erg, Sod2, Ppp2r1a, Gm49761, Zfp160, Pkmyt1, Rps2, Snora78, ENSMUSG00000090101, Cacna1h, Rhot2, ENSMUSG00000117622, Cuta, Lemd2, Anks1, Fance, BC004004, Rnf8,
ENSMUSG00000098374, ENSMUSG00000117376, Zfp870, Clic1, ENSMUSG00000096022, Ly6g6e, Csnk2b, Gpank1, H2-T24, ENSMUSG00000073405, BC023719, Cd2ap, ENSMUSG00000073394, Hsp90ab1, n-R5s28, Kif6, Rab5a, Zfp119a, Zfp959, Alkbh7, Man2a1, Birc6, Lrpprc, Prepl, Ttc39c,
Gm50063, Osbpl1a, Garem1, Rmp24, Rprd1a, Bin1, ENSMUSG00000097413, Fam13b, Pcdha3, Dmxl1, Slc12a2, Nars1, Katnal2, Slc14a1, Ctdp1, 1700030N03Rik, Lrp5, Actn3, Zdhhc24, Eif1ad, Banf1, Neat1, Sac3d1, Rps6ka4, Trmt112,
Ppp1r14b, Dnajc4, B3gat3, Psat1, Cep78, C130060C02Rik, 1110059E24Rik, Abhd17b, Fxn, Atad1, ENSMUSG00000092994, Marchf5, Crtac1, Pyroxd2, Sfxn3, Kcnip2, Armh3, 4930505N22Rik, Shoc2, Bbip1, Tcf7l2, Eif3a, Fam107b, Otud1, Ankrd68,
Nrarp, Kcnt1, Slc27a4, ENSMUSG00000075416, Usp20, Gm13442, Golga2, Ptges2, St6galnac4, Gm13473, Arpc5l, Klhl23, Itprid2, Gm25420, Celf1, Snord67, Nat10, A930018P22Rik, Lgr4, Stard9, Mfap1b, Wdr76, Mfap1a, Eif3j1, ENSMUSG00000104603,
Dut, Fgf7, Fahd2a, Kcnip3, Idh3b, Mkks, Slx4ip, Gm56450, Kif16bos, Kat14, Pet117, Kiz, Zfp345, Slc52a3, Pofut1, Plagl2, E2f1, Ywhab, Snx21, Gm25569, Trp53rkb, Znfx1, Zfas1, ENSMUSG00000098430, Zfp217,
Bcas1os2, Ppdpf, Rtel1, Tpd52l2, ENSMUSG00000102834, Rbis, Mtfr1, Mynn, Fat4, ENSMUSG00000092891, Gm29230, Setd7, Mir6377, Vmn2r-ps13, Hdgf, Ssr2, Arhgef2, Khdc4, Gm43714, Zbtb7b, Snx27, Gm15264, Bola1, H2ac21, Gm15444,
ENSMUSG00000097299, Sars1, S1pr1, Gm9889, Agl, Gm23432, Fnbp1l, Pde5a, Lef1, Lef1os1, Aimp1, Tbck, Ube2d3, 4930539J05Rik, Adgrl2, Acadm, Rad54b, Rbm12b1, Bach2, Ankrd6, Atp8b5, Zcchc7, Shb, Rnf20, Gm25485,
Lpar1, Rgs3, Akna, Gm13288, Gm49891, Pde4b, Kti12, Lrrc41, Uqcrh, Elovl1, Gm12898, Ccdc30, Frg2f1, Rragc, Gm12905, Yrdc, 1110065P20Rik, Cdca8, Airim, Gm25604, Zmym4, Phc2, Zbtb8os, Ptp4a2, Gm22660,
Map3k6, Sytl1, Trnp1, Gpatch3, Sfn, Fuca1, Ldlrad2, Spen, Tardbp, Klhl21, Gpr153, Rpl22, Nadk, Agrn, Noc2l, Sema3d, Gm29254, Slc4a2, ENSMUSG00000088842, Zfp513, Slc75a1, Fbxl5, Gm43182, 4932441J04Rik, ENSMUSG00000107362,
Kit, Gm43658, Hopx, Rest, Rufy3, Ereg, Gm19610, Gm43688, ENSMUSG00000088949, ENSMUSG00000104545, Hnrnpd, Wdfy3, ENSMUSG00000106492, Gm25721, Aff1, Gm43364, Crybb3, Sart3, Gltp, Gm57857, Sirt4, Gm43782, Ptpn11, Gm22965, Orai1,
ENSMUSG00000106555, Gm42651, Kntc1, Rsrc2, Sbno1, ENSMUSG00000099144, Bud23, Dnajc30, Chlsn, ENSMUSG00000105633, ENSMUSG00000105845, Lfng, Fbxl18, Tecpr1, Gm43267, Smurf1, Zfp655, Alox5ap, ENSMUSG00000106734, Gng11, Met, Pot1a, Copg2, ENSMUSG00000085321, Ift56,
Dennd2a, Adck2, Gm44284, Zfp777, Fam221a, Fkbp14, Mrpl35, Immt, Gm44771, Gm37092, Paip2b, Dusp11, Gata2, Eefsec, ENSMUSG00000107561, Mgll, ENSMUSG00000097730, Chchd6, Txnrd3, Klf15, Chchd4, Gm43934, Gnb3, ENSMUSG00000030337, Tigar,
Crebl2, H2aj, ENSMUSG00000105415, ENSMUSG00000108147, Gm15499, Gm43909, Ergic2, 4732416N19Rik, Amn1, Gm44878, Trim28, Qpctl, Snrpd2, Trappc6a, Bloc1s3, ENSMUSG00000118444, ENSMUSG00000118477, ENSMUSG00000086868, ENSMUSG00000046958, Arhgap33, Gm12781, ENSMUSG00000097509, Gm37452, Zfp715, Ptov1,
Ntf5, ENSMUSG00000003271, Grwd1, ENSMUSG00000110020, Odad1, Gm45442, Tars3, Gm44946, Polg, ENSMUSG00000108599, Pex11a, Wdr93, Zfp592, Mesd, Gm49493, Or14a258, Hikeshi, Gm45220, Emsy, Snord15a, Lipt2, Coa4, Numa1, Far1, Rras2,
Plekha7, Arhgap17, Katnip, Gtf3c1, Coro1a, Ino80e, Hirip3, Phkg2, Gm28198, Eef1akmt2, Ptpre, Inpp5a, Caly, Mir210, Cracr2b, R74862, LTO1, Ccnd1, Naxd, Cdc16, Plpbp, ENSMUSG00000091154, Cldn23, Lonrf1, Mtus1,
Sh2d4a, Zfp866, Colgalt1, Tpm4, Klf2, Nr3c2, Farsa, Rtbdn, Trir, Zfp791, Irx6, Kctd19, Lrrc36, Tppp3, Psmb10, Nfatc3, Slc7a6, Wwp2, Psmd7, Cog4, Sf3b3, Wdr59, 6430548M08Rik, Gins2, ENSMUSG00000097773,
Zcchc14, Trappc2l, Egln1, Tmem123, Birc3, Taf1d, Olfm2, Eif3g, Raver1, ENSMUSG00000086016, ENSMUSG00000111497, Keap1, Cdkn2d, Gm39302, Ecsit, Elof1, E130101E03Rik, Prdm10, 4930517E14Rik, ENSMUSG00000096114, Arhgap20, Dnaja4, Smad6, Ints14, Plekho2,
Prtg, Ccpg1, Pierce2, ENSMUSG00000103710, Snx14, Mthfs, Trpc1, Dzip1l, Ppp2r3a, Amotl2, Cdv3, Twf2, Dusp7, Rpl29, Manf, ENSMUSG00000090207, Mon1a, Ccdc71, Eomes, Rpl14, Lars2, Xk, Cask, Mbnl3, Fgf13,
ENSMUSG00000077309, Haus7, Mecp2, ENSMUSG00000083981, Zfx, Eif2s3x, Spin4, Ophn1, Zmym3, Hdac8, Jpx, ENSMUSG00000099189, Klf8, Gm15172, Cdkl5, Mybl1, Ncoa2, Ptpn18, Hs6st1, Ankrd23, Gm16151, Gulp1, Nabp1, Sf3b1, Gm20257,
ENSMUSG00000100811, Aamp, Gm37503, Gmppa, Irs1, Spata3, Efhd1os, Arl4c, Hdac4, Pask, Ppp1r7, Gm53038, 1810006J02Rik, Relch, Pign, Gm27184, Tmem185b, Slc35f5, Lypd1, Blacat1, Zbed6, Zc3h11a, Tmem9, Gm34816, Edem3,
Stx6, Acbd6, Prrc2c, Rcsd1, Ildr2, Hsd17b7, 3110045C21Rik, Gm37502, Pcp4l1, Dedd, Igsf8, Adss2, ENSMUSG00000055676, Pycr2, Lbr, Bpnt1, Gm3809, Spata17, Angel2, Lpgat1, ENSMUSG00000097416, Gm10516, Gm37055, Cr1l, ENSMUSG00000099208,
E030030I06Rik, Slc2a12, Gm9767, Tmem200a, Ptprk, Hdac2, Rfpl4b, Rev3l, Traf3ip2os1, Rpf2, Gm6627, Gm48086, Macroh2a2, Ccdc6, Zwint, Bcr, Gm48148, Cabin1, ENSMUSG00000112789, Mcm3ap, Ybey, Lss, Gm47976, Agpat3, Stk11,
Klf16, Gm29093, Adat3, Scamp4, Mknk2, Sf3a2, Plekhj1, Oaz1, Dapk3, Dohh, Gna11, Sirt6, Zfp873, Uqcc6, Txnrd1, Nopchap1, Polr3b, ENSMUSG00000097309, Ric8b, ENSMUSG00000112451, ENSMUSG00000111884, Igf1, Nup37, Parpbp, Slc5a8,
Bltp3b, Gm47591, 5730420D15Rik, Dcn, Tmtc2, Gm23698, Rab21, ENSMUSG00000112301, Kcnmb4, Kcnmb4os2, Cpsf6, Rap1b, Saxo6, Cand1, Tbk1, Avpr1a, Gm36208, ENSMUSG00000112208, Os9, Pip4k2c, Gm48815, Nab2, Gm23182, Myl6b, Tmem198b,
Ormdl2, Sarnp, Bloc1s1, Sfi1, Xbp1, H2az2, Tns3, Gm16140, Actr2, Vps54, Wdpcp, Mdh1, Ehbp1, Cfap36, Snrnp25, Slu7, Pwwp2a, Med7, Rack1, Gm25296, Trappc2b, ENSMUSG00000108218, Septin8, Sap30l, 2010001A14Rik,
Larp1, Gm12258, Iba57, Arf1, Pemt, Drg2, Shmt1, Map2k3, Map2k3os, Slc47a2, Tvp23b, Pmp22, Mfsd6l, Slc25a35, Snord118, Cyb5d1, Naa38, Tnfsfm13, Tnfsf12, 2810408A11Rik, Neurl4, Arrb2, Gm12316, Ube2g1, Aspa,
Pafah1b1, Tsr1, Nxn, Nufip2, Fam222b, Traf4, Rab34, Poldip2, Vma12, ENSMUSG00000082726, Usp32, Gdpd1, Mmd, Gm11500, Tob1, Fam117a, Gm11521, Copz2, ENSMUSG00000085586, ENSMUSG00000093004, Psmb3, Snora21, Rpl23, Ormdl3, Psmd3,
Eif1, Coasy, Becn1, Nbr1, Hdac5, Mir8101, Bloodlinc, Slc25a39, Gosr2, C130046K22Rik, Cdc27, Cyb561, Gm9910, Strada, Ern1, Gm11715, Fam20a, Abca5, Gm11693, Llgl2, Recql5, Sap30bp, Wbp2, Ube2o, Septin9,
Gm11724, Usp36, Chmp6, Slc25a10, ENSMUSG00000086929, Pcyt2, Aspscr1, Dcxr, Csnk1d, Ogfod3, Hexd, Foxk2, Rab10, Dtnb, Dnmt3a, Ubxn2a, Rhob, Wdr35, 9530020I12Rik, Mycn, Mir3066, ENSMUSG00000069755, 3110053B16Rik, Trappc12, Cbll1,
Gm29541, Twist1, Snx13, Ankmy2, Etv1, Dock4, Zfp277, Mettl28, Srp54a, Pole2, Gm47545, Tmx1, Ppp2r5e, Actn1, Dcaf5, Srsf5, ENSMUSG00000112880, Psen1, Isca2, Npc2, Mlh3, Slirp, ENSMUSG00000079036, Gm48553, 3200001D21Rik,
Tshr, Cep128, Spata7, 1700064M15Rik, Lgmn, Lyset, Moap1, Glrx5, ENSMUSG00000088789, ENSMUSG00000113722, Ccnk, Zfp839, Ankrd9, Trmt61a, Nudt14, ENSMUSG00000096670, ENSMUSG00000095210, ENSMUSG00000096638, Zfp386, Gdi2, Akr1e1, ENSMUSG00000094772, Idi1, Gm48574, Lyst
